Organism: Mus musculus
Source: CellMarker 2.0
Tissue: Stomach
Condition: normal

Marker genes (3):
- Muc6 (mucin 6, gastric): experiment (PMID 31422913)
- GSII: experiment (PMID 32032583)
- Tff2 (trefoil factor 2 (spasmolytic protein 1)): experiment (PMID 32032583)

Cell type: Neck cell, Stomach
Papers: Defining the Identity and Dynamics of Adult Gastric Isthmus Stem Cells. Cell stem cell 2019 (PMID 31422913) | GPR30-Expressing Gastric Chief Cells Do Not Dedifferentiate But Are Eliminated via PDK-Dependent Cell Competition During Development of Metaplasia. Gastroenterology 2020 (PMID 32032583)
